# PMC8435701-mmc2.xlsx-Supplementary Table 1-Supplementary Table 1 Up-regulated DEGs In MRC5 Cells Treated With CM From 4-OHT-treated Vs Control ATIIER KRASV12 Cells

Organism: Homo sapiens
Source: Enrichr library Rummagene signatures
Set type: gene sets mined from supplementary tables of open-access papers
Resource: https://rummagene.com/

Labelled up (483):
FAM43A, TIPARP, SH3BGRL2, HEPH, FOXF2, CFH, TEK, GREM2, RGS5, STC1, EFCC1, MICOS10-NBL1, TNFRSF11B, GNG2, PCBP3, CYGB, ADAMTS15, KCTD3, NFASC, CEBPD, IRF1, CLMP, GPR153, GUCY1B1, AKR1C2,
SECTM1, KCTD12, PIK3IP1, AKR1C4, GBP1, SERPINF1, MBOAT2, HBB, FOXF1, CDH6, CDS2, FAM8A1, RNF24, STOX2, NID1, HSPA2, CLU, APOE, VSTM4, TSPAN11, ITGB3, ADH5, B2M, NTPCR, ITM2B,
FARP1, SLC6A6, VSTM2L, SOD3, TLE1, GDNF, PLPP3, SOCS3, WARS1, CYTL1, PTGER2, STK38L, HR, CFTR, GJA1, FGD6, EEF1A1, SHISA3, PODN, CRISPLD2, SULF1, GPCPD1, CNPY4, HBD, ITGB8,
TMEM59, APLP2, LMCD1, SSBP3, KITLG, SULF2, DIO2, NQO1, CASP4, EDIL3, CDIPT, B4GALT4, XPR1, TMEM98, NDFIP1, IGFBP4, WBP1L, STAT1, HBP1, F2R, RBMS1, SSH2, SMAD7, RGS10, DAZAP2,
SCN3A, NR2F1, PNRC2, NREP, ROR2, CEBPB, SEL1L3, SLC35D1, HSD17B2, GBP3, ACBD6, KCNJ2, KLHL24, MFSD6, MINPP1, RHOBTB1, SERPINB9, GPR137B, CSGALNACT2, PLPP1, AKR1C1, PHF10, FAM117B, TMEM51, MXI1,
SMPDL3A, STOM, IL4R, LMBRD1, DPYD, PBX1, NUCB1, TSPAN2, C1RL, VTN, A2M, THRA, LGALS3BP, FBLN5, TMEM119, ANO4, VCAM1, SIAE, PTPN1, SLITRK6, PDE4B, NUDT4, MMD, RARRES2, SESN3,
ADGRL2, ZBTB34, ATP8B4, ID1, NCOA4, CCN4, ADAMTS8, RECK, TRAM1, FBLN1, TM9SF2, COL14A1, FAM20C, CMTM6, CERS2, PDE1A, SEPTIN7, BAMBI, FERMT2, PSAP, TCF21, FBXO21, ENTPD1, ID2, SPRY1,
BLOC1S6, EEIG2, KLF11, SERPINE2, TSPAN9, IVNS1ABP, SLC9A9, SNED1, CELF2, SERPING1, SH3BGRL, PTN, FNBP1L, CDH11, RASL11A, ZNF711, KLHL5, POPDC1, SAMD11, OSMR, ELOVL5, FHL1, COL3A1, LEPROT, GAA,
NBL1, ATAD1, WWTR1, IGFBP5, MAN1A1, NCAM2, PLPPR3, SEMA4D, SLC2A10, MAP3K20, TBX2, LXN, QSOX1, HNMT, ADAMTS5, EML1, RIPOR3, GRK5, OLFML2B, ADD3, ARHGEF25, B4GALT5, EEF1A1P5, VWA5A, ITIH5,
SLC39A10, C1S, DEPP1, HS3ST3B1, IFITM1, GPX3, TPST1, TEAD2, SUSD6, GDE1, BMP4, TSPAN12, PRKAR2B, EPAS1, LAMA4, BDKRB2, TMEM165, DHRS3, SOD2, PMP22, AKR1C3, OTULINL, RFTN1, SMAD9, SPCS2,
FOXN3, WFDC1, SLC29A4, ADH1A, PDGFRA, ZFAND5, QPRT, MRC2, WNT2, NTAN1, ST3GAL1, ARRDC4, TAPBPL, ADAMTS1, LUM, COL18A1, VAT1L, FZD4, IFITM3, BMP5, TBXAS1, MORF4L1, ARL6IP5, SLC12A8, DPYSL2,
TBC1D2B, TNFAIP1, FGL2, SEPTIN8, BMF, RASL11B, COL4A6, TGM2, SLC4A4, ID3, KLF9, FMO2, STAT3, PALM, TMEM200C, BMP2, PBXIP1, ANGPT1, GRIA4, TGFBI, S1PR3, LUZP2, GLUL, FAXDC2, SAP30L,
ADH1B, SERPINB6, FBLIM1, RAB11FIP1, FILIP1L, CPE, DCN, SAT1, RAB11B, MASP1, IL1R1, IRF2BPL, CHL1, LAMB1, SCP2, CYBRD1, FSTL1, AREG, LSAMP, GET1, ENOX1, GNAI1, SOX4, PROS1, PAM,
HMOX1, DRAM1, ANGPTL2, C1R, ADH1C, PRSS12, EXTL2, GUCY1A1, S1PR1, NRG1, NDRG4, SKAP2, CTDSP2, ADAMTS9, LMOD1, TRIB2, MARCKSL1, TMEM64, IL6ST, TMOD1, THBS1, FZD1, GABARAPL3, RASSF4, ACVRL1,
ITGA8, ARHGAP28, ETS2, CADM1, ANKH, SLA, CCNI, AK3, LRP5, SLC40A1, CXCL12, ADGRG6, EFEMP1, ARHGAP6, CASP1, PCMTD1, PSME1, GBP2, GINM1, GPC6, PTGR1, MARCKS, SEC62, BTG1, LTBP3,
PLSCR1, COLEC10, PLTP, EDNRA, TPT1P8, PLD3, RASSF2, ZBTB5, TMEM176B, VGLL4, TXNIP, EXT1, EDNRB, TPT1, CTTNBP2, CCNG2, DUSP22, SMIM14, ANTXR1, SESTD1, PNRC1, EEA1, MDK, FEZ1, PDPN,
RDH10, COLEC12, ADAMTS7, LAPTM4A, VASH1, PODNL1, F2RL2, RGS2, LPAR3, BNIP3L, RXRA, ZNF608, TMEM176A, IL6R, MMP2, TNFRSF21, HIPK3, USP46, CSRP2, SLC18B1, GEM, UBE2D1, FHL2, UBE2L6, TP53INP1,
SDC2, TBX3, MEX3A, ZEB1, FMOD, APP, SLC44A1, OLFM2, SCUBE3, IRF2, RPS6KA2, TNFRSF19, RARRES1, ZCCHC24, GOLPH3, PDZRN3, MAN1C1, BOC, PTGS1, NCK2, PHLDA1, ITM2C, NCKAP5, MYOCD, EMID1,
TMEM123, NFE2L2, NPR3, CPXM1, UBE2H, CASP5, WDFY1, YPEL5, ADGRA2, ALDH2, SLC39A6, PGD, GALNT1, IL13RA1, DPP4, ZNF503, PRRG1, MFAP4, PCDH18, SIPA1L2, TP53I11, ATP2C1, PLA2G4A, IFITM2, PTK7,
CTSC, DENND2A, GABARAPL1, PDGFD, PRRX2, CTSF, SAMHD1, RAP2A

Study: PMC8435701
